protein serine/threonine phosphatase activity (GO:0004722)
Caenorhabditis elegans, WormEnrichr library GO Molecular Function AutoRIF Predicted zscore

Set type: genes predicted for the term from their co-expression with genes already linked to it

Genes (200):
aat-5, abts-3, acy-1, aex-3, amt-3, arcp-1, atgp-1, avr-14, bam-2, ben-1, bug-1, C03H5.6, C06E7.2, C26D10.6, C29H12.6, cab-1, cah-6, camt-1, cca-1, ccb-1, cdka-1, cest-19, cha-1, che-12, che-3,
ckk-1, ckr-2, clh-2, clip-1, cpna-5, daf-5, dgk-1, dgk-5, DH11.5, dlk-1, dmsr-1, dmsr-8, dop-2, dop-5, dyc-1, dyn-1, eat-4, egl-10, egl-19, egl-2, egl-8, exc-7, exp-2, F10E7.9, F20D6.8,
F21C10.3, F21D12.3, F26F12.3, F28C1.3, F28E10.1, F32B5.7, F33G12.6, F54E4.3, F54G2.1, fbxl-1, fmil-1, frm-3, frm-8, gar-2, gar-3, gbb-1, glc-3, glr-5, gpa-7, gpcp-1, grk-1, H01G02.3, H10E21.5, hda-4, hif-1,
hlh-30, ida-1, ilcr-1, inx-1, ist-1, jip-1, jnk-1, jph-1, K02A6.3, K05F1.6, K09F5.6, kcc-2, kcnl-1, kin-1, kin-2, kin-29, klp-4, klu-1, lev-10, lgc-39, lim-9, lin-14, lin-59, M02E1.1, M03C11.1,
M117.1, madd-4, mapk-15, marc-5, max-1, mef-2, mfsd-6, mgl-2, mgl-3, mig-39, miz-1, mpz-1, mvk-1, nca-2, ncx-4, nep-11, nep-21, nep-26, nfki-1, nhr-1, nhr-19, nhr-40, nhr-88, nlp-14, nrsn-1,
nrx-1, nssp-70, olrn-1, pac-1, pde-1, pde-3, pde-4, pdfr-1, pef-1, pghm-1, pitp-1, pkc-1, plc-1, pll-1, ptl-1, ptp-1, ptp-3, qui-1, rab-3, rbf-1, rgs-1, rgs-6, rpy-1, sad-1, saeg-1,
scd-2, seb-3, sem-4, shl-1, sipa-1, slo-1, sma-9, snt-4, sol-1, spv-1, syd-1, T12A7.2, T13H5.1, T28D6.4, T28D6.5, tag-180, tax-6, tbc-8, tom-1, tpa-1, trk-1, trp-2, twk-2, ubc-17, unc-1,
unc-10, unc-103, unc-104, unc-13, unc-14, unc-16, unc-18, unc-2, unc-36, unc-41, unc-43, unc-7, unc-73, unc-77, unc-79, unc-80, unc-9, W05H12.1, W06H8.6, Y54G2A.26, Y73F8A.5, ZC581.9, zfh-2, zfp-1, ZK265.7
